EPHA4 (EPH receptor A4)
Homo sapiens, PTMsigDB

Category: kinase substrate sites from in vitro kinase-to-phosphosite screens

Substrates and sites (32):
- DLG1 (discs large MAGUK scaffold protein 1): Y709
- FDFT1 (farnesyl-diphosphate farnesyltransferase 1): Y177
- LDHB (lactate dehydrogenase B): Y240
- MTPN (myotrophin): Y21
- PDCD6IP (programmed cell death 6 interacting protein): Y319
- CTPS1 (CTP synthase 1): Y567
- KATNB1 (katanin regulatory subunit B1): Y382
- PSMC1 (proteasome 26S subunit, ATPase 1): Y439
- ECD (ecdysoneless cell cycle regulator): Y405
- PGAM1 (phosphoglycerate mutase 1): Y92
- SLC39A10 (solute carrier family 39 member 10): Y596
- NUP62 (nucleoporin 62): Y422
- PPIP5K1 (diphosphoinositol pentakisphosphate kinase 1): Y267
- IGBP1 (immunoglobulin binding protein 1): Y277
- CHERP (calcium homeostasis endoplasmic reticulum protein): Y903
- EIF2S1 (eukaryotic translation initiation factor 2 subunit alpha): Y150
- RAB7A (RAB7A, member RAS oncogene family): Y183
- AIP (AHR interacting HSP90 co-chaperone): Y203
- SPART (spartin): Y628
- RAB35 (RAB35, member RAS oncogene family): Y5
- UFD1 (ubiquitin recognition factor in ER associated degradation 1): Y261
- DSTN (destrin, actin depolymerizing factor): Y82; Y85
- EMD (emerin): Y94
- TBCA (tubulin folding cofactor A): Y48
- PM20D2 (peptidase M20 domain containing 2): Y314
- CDC123 (cell division cycle 123): Y301
- DIDO1 (death inducer-obliterator 1): Y1700
- RFC2 (replication factor C subunit 2): Y34
- EPHA4 (EPH receptor A4): Y545; Y551
- PNP (purine nucleoside phosphorylase): Y249
- HBS1L (HBS1 like translational GTPase): Y58
- PCYOX1 (prenylcysteine oxidase 1): Y421
